Organism: Mus musculus
Source: miEAA, GO Annotations indirect mature

microRNAs (85):
- mmu-miR-669b-5p
- mmu-miR-706
- mmu-miR-216a-5p
- mmu-miR-369-3p
- mmu-miR-410-3p
- mmu-miR-5107-5p
- mmu-miR-139-5p
- mmu-miR-344d-3p
- mmu-miR-344e-3p
- mmu-miR-129-5p
- mmu-miR-301a-3p
- mmu-miR-5135
- mmu-miR-223-3p
- mmu-miR-509-5p
- mmu-miR-687
- mmu-miR-214-3p
- mmu-miR-344g-3p
- mmu-miR-499-5p
- mmu-miR-1306-5p
- mmu-miR-29c-3p
- mmu-miR-21a-5p
- mmu-miR-200a-3p
- mmu-miR-132-3p
- mmu-miR-3473a
- mmu-miR-466a-3p
- mmu-miR-665-3p
- mmu-miR-18a-5p
- mmu-miR-26a-5p
- mmu-miR-20a-5p
- mmu-miR-669m-5p
- mmu-miR-696
- mmu-miR-17-5p
- mmu-miR-19a-3p
- mmu-miR-148a-3p
- mmu-miR-7b-5p
- mmu-miR-182-5p
- mmu-miR-362-5p
- mmu-miR-879-5p
- mmu-miR-466h-5p
- mmu-miR-494-3p
- mmu-miR-181a-5p
- mmu-miR-568
- mmu-miR-466d-3p
- mmu-miR-16-5p
- mmu-miR-466j
- mmu-miR-29b-3p
- mmu-miR-24-3p
- mmu-miR-30e-5p
- mmu-miR-149-5p
- mmu-miR-760-3p
- mmu-miR-486a-5p
- mmu-miR-582-5p
- mmu-miR-466q
- mmu-miR-136-5p
- mmu-miR-340-5p
- mmu-miR-3474
- mmu-miR-23a-5p
- mmu-miR-1962
- mmu-miR-34a-3p
- mmu-miR-19b-3p
- mmu-miR-301b-3p
- mmu-miR-144-3p
- mmu-miR-297a-5p
- mmu-miR-758-3p
- mmu-miR-200b-3p
- mmu-miR-451a
- mmu-miR-335-3p
- mmu-miR-425-5p
- mmu-miR-485-5p
- mmu-miR-26b-5p
- mmu-miR-3572-3p
- mmu-miR-365-3p
- mmu-miR-217-5p
- mmu-miR-205-5p
- mmu-miR-466f-5p
- mmu-miR-466m-5p
- mmu-miR-374b-5p
- mmu-miR-541-5p
- mmu-miR-3089-5p
- mmu-miR-212-3p
- mmu-miR-9-5p
- mmu-miR-152-3p
- mmu-miR-3470a
- mmu-miR-15a-5p
- mmu-miR-1195

microRNA set: brain morphogenesis (GO:0048854)
